# ABC-type sterol transporter activity

Organism: Macaca mulatta
Source: Gene Ontology annotations
Aspect: molecular function
Evidence codes: IBA biological aspect of ancestor; IEA electronic annotation

Enables the transfer of a solute or solutes from one side of a membrane to the other according to the reaction: ATP + H2O + sterol(in) = ADP + phosphate + sterol(out).

Genes annotated directly (2):
- ABCG1 (ATP binding cassette subfamily G member 1): enables, IBA; IEA
- ABCG4 (ATP binding cassette subfamily G member 4): enables, IBA; IEA

Identifier: GO:0034041
Parent terms: is a ATPase-coupled lipid transmembrane transporter activity; is a ABC-type transporter activity
